ZBTB32 (zinc finger and BTB domain containing 32)
Homo sapiens, ChEA3 tissue library, urinary

Content: genes co-expressed with the factor in samples of this tissue

Co-expressed genes (300):
ENPP7P1, PPP1R2P1, RP11-382B18.5, LGALS9DP, CTD-2313N18.7, PFN1P4, SIGLEC22P, MRPL35P3, RP11-508N22.9, OR52H2P, ANTXRLP1, H3P4, RP11-77K12.5, PFN1P3, RP11-402G3.3, RP11-402G3.5, FAM238A, DEFB109D, TRGV2, PARP4P3, AC130709.1, RP11-403P17.5, RP11-505K9.4, AP002884.2, AC016582.2,
RP4-614O4.11, MIPEPP3, RP11-236F9.2, SPTLC1P1, IDSP1, PKD1L3, AC005779.2, BMS1P21, CTC-295J13.3, RP11-369J21.13, HCG27, RP11-697N18.3, TRGV1, CTD-2285G11.1, FAM187B2P, BMS1P7, RP11-303G3.6, CCDC192, RP11-403I13.9, SMURF2P1, RP11-885B4.2, RP11-23J9.7, BMS1P4, RP5-937E21.8, ZNF705A,
PFN1P6, PGBD4P3, AC131097.4, PFN1P8, DEFB109B, RP11-474N8.9, STRIP1, GPR79P, RP11-506K19.1, RFPL1, XX-FW81066F1.2, RP11-123K3.4, RPL23AP53, RP11-407P15.1, WASHC2FP, CEP164P1, ZNF705EP, GOLGA8M, RP11-193F5.4, HSFY2, AC018804.6, CTXN2, PTCHD3P1, RP11-81A22.5, RP11-343C2.9,
TBC1D26, AC023908.1, TSTD3P, AC243587.1, HMGN2P5, TAS2R12P, RP11-98L12.2, AC055876.1, ULK4P2, OR5BK1P, SRP54-AS1, ADAM20P1, RP11-404P21.9, HCG22, RP3-465N24.5, MBL1P, RP1-302G2.5, PHF24, RP11-586K12.13, RP11-301M17.1, GLUD1P2, GLUD1P3, RP11-403F21.4, AC007272.3, RP11-84A14.6,
RPSAP41, MRPS31P4, TEX21P, LA16C-306E5.2, RP11-795F19.5, PIK3R6, RP11-756A22.7, RP11-266K4.1, AGAP10P, RP11-472I20.5, SUGT1P1, FAM86HP, SYNJ2BP-COX16, CCL27, RP11-1223D19.2, AC213203.1, TEX12, SPDYE18, AC090958.5, RPL23AP34, TDH, RP11-848G14.2, ANOS2P, MISFA, RP11-295P9.13,
RP11-903H12.5, TRBV27, AF011889.5, REP15, RP11-727A23.8, FAM86FP, OR5AH1P, MICE, OR52V1P, RSU1P3, INHCAP, AC092835.2, RP13-33H18.1, PPP1R2, RNASE4, RP11-763B22.3, VPS11, RP11-55J15.2, ARSLP1, BLID, RP11-73B2.6, ADAM21, RP4-777O23.3, CTD-2666L21.1, RP11-340E6.1,
RP11-157L3.6, OR2A1, RPS21P4, RP1-37E16.12, TRGV3, RP11-69H7.2, CR848007.2, RP11-12A20.11, IFITM4P, RPL23AP51, YTHDF3, RP11-119D9.4, RP11-1221G12.2, RP11-274B21.13, RP11-727A23.1, DEFB109A, RP11-458D21.5, GS1-259H13.13, CH17-13I23.3, RPS10P2, RPS4XP16, HMGN2P28, CYP2G1P, TPTE2P3, XXBAC-BPG181B23.6,
RP11-58C22.1, PRSS51, PGA5, RP11-96L14.7, TSSK1B, LINC00674, C14orf180, RP11-23J9.6, RNASE3, ANG, RP11-27I1.4, UBXN8, GCSHP3, BMS1P12, RP11-244K5.6, RP11-231C14.6, AC010547.9, LMO7DN, SIGLEC16, BTNL10P, OR2C3, ATE1OSP, RP11-134G8.6, CHRM1, RP11-529I21.2,
PARGP1, NKAPP1, FAM90A2P, NUP210P3, POM121L9P, GJA9, KRTAP5-2, OR7E47P, ZBTB45P1, RP11-113D6.10, RP11-574K11.31, RRN3P2, AC144568.4, AC027682.1, RAB40AL, IGHE, AC004381.8, RIOX1, EEF1DP7, RPL23AP1, MBL3P, MYOT, ST7, CTD-2207L17.1, NR2E3,
TRGV5, RP11-145E5.5, SERGEF, OR7E12P, KCNK4, RP11-403I13.4, ULK4P1, RP11-495P10.10, RNASE2, C3orf86P, CYP4F25P, AGAP13P, RP11-605P22.1, RP11-15H20.8, CCDC196, ZFP90, ALX3, UBE2L2, ZNF512, WASHC2EP, RP11-672F9.1, CHMP4A, GPR146, RP11-50E11.2, FAM90A12,
GLUD1P6, FAM90A1, RP11-15B24.3, HLA-J, RPS3AP34, ZNRF2P2, RP5-1173I20.1, RP11-453E17.3, TRIOBP, ESRRAP2, FAM91A3P, CCDC150P1, RP11-100G15.10, RP11-119F19.4, ANKRD62P1, RP11-529H20.3, RP11-643G16.4, RP5-875O13.6, NINJ2, RP3-511B24.5, AC018735.1, NFATC3, KLRA1P, RP3-370M22.8, IGKJ2,
E2F4, RP11-262H14.11, IFNWP19, EEF1DP2, NPPA, AP003419.11, OR6E1P, RP11-478C6.2, RP11-104G3.2, SHISA6, BTG1P1, BMS1P3, HMGN2P27, SLC30A5, TRIM26BP, PDE4DIPP4, AC009120.3, C1QTNF9B, GPR55, MBLAC1, SPAAR, OR3A3, OR51K1P, AC007875.2, ABHD16A
